detection of mechanical stimulus
Dictyostelium discoideum, Gene Ontology annotations

The series of events by which a mechanical stimulus is received and converted into a molecular signal.

Identifier: GO:0050982
Parent terms: is a detection of external stimulus; is a detection of abiotic stimulus; is a response to mechanical stimulus
Aspect: biological process
Evidence codes: IBA biological aspect of ancestor; IMP mutant phenotype

Genes annotated directly (4):
- DDB_G0282801 (involucrin repeat-containing protein): involved in, IMP PMID:31964823; IBA
- mhcA (myosin II heavy chain): involved in, IMP PMID:22379107
- gapA (IQGAP-related protein): acts upstream of or within, IMP PMID:22379107
- ctxA (actin binding protein): acts upstream of or within, IMP PMID:22379107
